# bta-miR-130b

Organism: Bos taurus
Source: miRecords validated targets

Validated targets (2):
- SNAPIN (SNAP associated protein): PMID 19170227
- MET (MET proto-oncogene, receptor tyrosine kinase): PMID 19170227
